Gene set: Dedifferentiated Chondrosarcoma
Species: Homo sapiens
Database: Harmonizome dataset DisGeNET Gene-Disease Associations
Link: https://www.disgenet.org/browser/0/1/0/C0862878
Set type: disease
Association: gene-disease associations curated from genetic association studies
Measurement: genetic association by data aggregation from genome-wide association and other genetic association studies

Genes (15):
- CD38 (CD38 molecule)
- RUNX2 (RUNX family transcription factor 2)
- CDKN2A (cyclin dependent kinase inhibitor 2A)
- PTEN (phosphatase and tensin homolog)
- IDH2 (isocitrate dehydrogenase (NADP(+)) 2)
- PIK3CA (phosphatidylinositol-4,5-bisphosphate 3-kinase catalytic subunit alpha)
- PIK3CB (phosphatidylinositol-4,5-bisphosphate 3-kinase catalytic subunit beta)
- TP53 (tumor protein p53)
- TCF7 (transcription factor 7)
- IDH1 (isocitrate dehydrogenase (NADP(+)) 1)
- CRP (C-reactive protein)
- PIK3CD (phosphatidylinositol-4,5-bisphosphate 3-kinase catalytic subunit delta)
- PIK3CG (phosphatidylinositol-4,5-bisphosphate 3-kinase catalytic subunit gamma)
- SOX9 (SRY-box transcription factor 9)
- HNF1A (HNF1 homeobox A)
